Gene list: GOBP_REGULATION_OF_ORGANELLE_ORGANIZATION
Species: Homo sapiens
Database: MSigDB 2026.2.Hs, GO biological process
Description: regulation of organelle organization
Exact source: GO:0033043

Members (1126):
CNOT2, PDGFRA, ALOX15, TUBB4A, TNKS2, SMARCD1, SYNPO2L, WRAP53, WASHC4, SEPTIN7, BCL2L1, IGF2BP1, PLA2G5, HRK, AKAP13, TMSB4X, ARMH3, SKA1, RGCC, ATRX, DHX36, PPIF, SYT11, SETMAR, FHOD1,
CYRIB, TMOD1, ATG12, XRCC5, NPM1, CRACD, OR2A4, ARFIP1, CENPV, ARPC5L, PLK4, PLK2, LRFN1, IFT54, HAUS5, MTPN, CSF3, CDCA8, BICD2, MYADM, TMOD3, TMEM135, ARF6, STX5, NSMCE4A,
EZR, CLN3, CHFR, IFT20, MTFP1, TJP1, DYNLT3, PLD3, ATAT1, CCL24, PLAUR, ADCK1, MAP2, PROX1, BBS4, EPGN, CAPZB, STMN3, SRC, MIR21, CCT8, CDC42, SIGLEC15, SLC9A1, MID1,
MUL1, CDK2, EHD3, S1PR1, EML2, TBC1D30, ARFGEF1, ARID2, WAPL, GHITM, ADD3, PSMD10, LMOD2, STRA8, CAPRIN1, INCENP, ACTL6B, TWF2, STAT2, MSN, ARHGAP6, XRCC3, ARF4, SCARB2, RAC3,
CDC42EP3, ITGB3, MAP4, AP1AR, CORO2B, GOLPH3, BCL2L11, YY1, PPP1R35, TBC1D7, LIMK2, CAPN2, ANAPC15, CLEC16A, UBAP2L, FXN, NES, FLCN, DOC2B, SCFD1, SLC35F6, SIRT6, LIMA1, KLF4, PRKCE,
CDK5RAP2, ARHGEF2, GRHL3, ARID1B, BAD, CASKIN1, PAK3, DDHD1, CDC25C, RAE1, SYNPO2, BUB3, CNTROB, HSP90AA1, MAPRE2, CDC42EP4, TRIM36, TMX2, KNL1, ANAPC11, SMC6, RUVBL2, STING1, RHPN1, GRN,
CXCL12, RALB, EPHA1, C11orf98, DAAM2, HNRNPD, CDC42EP2, FYCO1, TBC1D12, RAB1B, LMOD3, PREX1, COTL1, RAB5A, CAMSAP1, RBX1, ASB2, PAK2, TSC1, TPX2, ASAP3, IRGM, CAPG, DRD3, CHMP4B,
DYNC1I2, INSR, NCK2, DIXDC1, ARHGAP44, USP44, CPLX2, TEN1, L3MBTL1, LMOD1, MECP2, PSRC1, ROCK1, NCAPG, MOS, CHMP4BP1, HAUS3, BIN1, NUMA1, RAB11A, UCHL5, ARHGEF9, CLU, GMFG, PLSCR3,
MAP9, CEP128, TFRC, MAP1S, TMEM67, RHPN2, STXBP1, SYNE1, INO80C, CCT7, POT1, IGF2, NSMCE2, TP53, G3BP2, MIR149, RAB33B, PJVK, TAL1, RHOA, YME1L1, AKT3, ELAPOR1, PIP4K2A, MTSS1,
SORBS3, ANXA2, CENPF, CDKL1, GSK3A, CUL9, HRAS, CORO1B, MIR335, FNIP1, SLC25A5, RIOK2, MAP6, YAP1, RAB10, HIP1R, HRG, NABP2, PRRT2, DVL3, NDC80, RALBP1, TAPT1, FUZ, GPER1,
ARFIP2, NEB, ABL1, CASP6, NEXN, NBDY, CDK2AP2, DYNC2LI1, RAB43, CDH5, TRPV4, CYFIP2, PYCARD, DPF1, SHCBP1L, CDK10, FIS1, CTCF, IQGAP1, NRP1, EXOSC10, BMP10, ADRB2, MTMR3, ARPIN,
TMSB4Y, SNX18, EREG, CHEK2, SWAP70, CCT6A, MIEF2, ARHGAP28, SH3GLB1, NCK1, ARPC5, KDR, RABEP2, CTNNB1, HDGFL3, STIL, FERMT2, CLTC, CBLN1, PLCB1, PRICKLE2, DPF2, GPSM2, CDK5R1, LIG4,
SPIRE1, KIF21A, RNF5, GPR143, CARMIL2, S100A9, WASHC1, MIR20A, CEP120, PAN2, MTM1, INO80E, MAPRE1, FLNA, CEP76, MIR214, CDC16, ALMS1, WASHC5, APOA1, KANK1, PRAP1, HECW2, RDX, NVL,
SYT7, CHMP2B, TMEM216, ABITRAM, PDGFA, RB1, NUSAP1, HAUS4, DYNC1I1, INS, MSTO1, TOGARAM1, PFDN2, HORMAD2, MAPT, CCDC88A, SPEF1, ARHGAP35, PLD6, GAS2L1, KANK4, ODAD3, OBSL1, SSH3, MPHOSPH9,
CHMP5, PSMA8, CHMP2A, SYT4, HNRNPA2B1, CD47, PLXNA3, ECT2, NAT10, CAMSAP3, MKI67, SH3BP1, GZMK, SDC1, RHOQ, SPATA4, HAUS1, HSPA1B, CUL7, MAP1A, HGF, SMARCB1, CDC23, SERPINF2, IFT140,
SMAD3, ABHD17A, CTPS1, HSPA1A, PLD4, CLIP1, NUF2, ARAP3, RAD1, EFNA5, SLF2, INPPL1, FBXO5, LIMCH1, UBE2C, INPP5J, RND2, BOK, ZNRF1, NANOS2, XRN1, FNBP1, RAB11FIP3, KIF24, SSH1,
STN1, LUZP1, RHOBTB1, BCL7C, CEP97, DCN, RGS4, TRIP13, RAB11B, BCAS3, SMCR8, FEN1, BRD7, MIR138-1, CCDC8, GPX1, PRMT5, CEP295NL, TRIM54, CPLX4, RAC2, NCKAP1L, LATS1, GEN1, SH3PXD2B,
SMARCC2, INO80, SDCCAG8, SMARCC1, BAIAP2, NPM2, CCT4, EDN3, DLGAP5, CAV2, DYNLL2, CIB1, ODF2L, VAT1, CEP70, SPICE1, MFF, PRKCQ, TINF2, CRIPT, GPM6B, ATXN7, ACTL6A, WDR44, LCMT1,
FNBP1L, NAA80, PRICKLE1, MTOR, PLEK, MTCH2, MLST8, MIR1-1, UBQLN4, SMC5, CCT2, CDC42EP5, DIAPH1, RAB40B, SIRT2, RABL3, SIVA1, PLK1, ITGB1BP1, NME6, NAV3, VILL, TERF2IP, SPAG5, PAK1,
PRKACA, CCSAP, SDC4, SYNJ1, ARHGEF15, SNX9, NSMCE3, RCC1, PDE2A, DNM1L, FEZ1, KATNBL1, ZNF207, CDC6, CKAP5, CRK, EVI5L, CCL21, SLC30A9, CLSTN3, ESPL1, GABARAP, CHMP3, MARK4, AKAP9,
CHMP4A, CASP1, ATP13A2, TFEB, PDGFRB, SNCA, NUP62, FSCN1, ANAPC4, SMG6, CCL26, MPV17L, KAT2B, UPF1, TRIAP1, WASHC3, PIP4K2B, SMARCA4, ZMYND10, WEE2, USP10, CD28, TERF2, CCL11, IL1RAP,
TPM1, RHOG, NCKAP1, TENM1, PPP2CA, CTNNA2, SLX1A, NAT9, CENATAC, INTU, RHOD, RAB3GAP2, PLXNB1, MAD2L1BP, CDC27, SMARCA2, FCHSD2, STMN1, CAMSAP2, C2CD5, ZMYND8, XIRP2, PMAIP1, MLLT11, LMNA,
BST2, SSBP1, MAPK3, LILRB2, PML, CDKL5, PRDM9, SLAIN2, ARHGEF7, TACSTD2, CCN2, GNAI1, NEK7, FBXO4, CNOT1, TMEM102, PTK2, SASS6, BCL7B, NF2, TBCD, CYRIA, MCU, SAXO6, MYO19,
DYNLL1, DCDC2, STMN2, BAK1, APC2, SNX4, WASF3, ZWILCH, BUB1, SYT3, ACAA2, PBRM1, KNTC1, ZEB2, PTGER4, WNT4, AXIN2, ARHGEF19, NSMCE1, TAC1, CCT3, NFRKB, CDCA2, BMF, GSN,
CAV3, SKA2, MOAP1, ARHGEF16, BMP7, SPAST, RAPGEF3, IL1A, SMARCE1, CFL1, GAS2L2, PFN3, SMG1, ADD2, SMARCD3, RALA, HAP1, EGF, PGAM5, RPH3A, CPLANE2, LRRTM2, MYO3B, CTC1, OSBP,
GRID2, SLC30A1, HTT, BICD1, ZNF205, F11R, FEZ2, RHOC, ATG2A, DUSP1, C9orf72, TPR, TFPT, LRRC4B, DVL2, NAA20, ARAP2, PRUNE1, ARHGAP17, RHOF, NEK6, LRFN4, USP6NL, PLEKHG2, WASF1,
ARHGEF18, ACTR5, ARAP1, CARMIL1, SEMA5A, POC1B, CLASP1, ABL2, BBC3, BAIAP2L1, G3BP1, SYNPO, TNF, DAPK3, FES, TMEM33, ACD, TTBK2, ACTR8, PRMT6, WDPCP, ANAPC5, IL1B, RAD51AP1, FAM107A,
SLC2A4, PTPRS, MNS1, CCP110, CLIP3, PHF23, IFI6, RHPN2P1, SDCBP, SAXO1, TACR1, PICK1, PARP3, CHMP6, TWF1, BORA, WASHC2A, RNF4, BMERB1, UBQLN2, TRAPPC12, BNIP3, ADAMTS16, PIF1, MAVS,
FZD10, PRELID1, FSD1, ANKRD27, PXN, ACTN2, SVIL, DMTN, PRKD1, ESAM, CENPE, SYT8, STMND1, SKA3, STOX1, AKT1, SQSTM1, IQGAP2, IGF1, MAPRE3, TSG101, ZNRF2, STAU2, SYT2, WRAP73,
KCTD17, RAD50, SYT13, DCTN1, CCDC15, TECPR1, PID1, MCRS1, YLPM1, DYNLRB1, LRSAM1, SIRT7, ERCC1, NAA10, WASH3P, TRIR, ROCK2, VPS4B, AMOT, BMP4, SSH2, CYFIP1, PIKFYVE, PFN2, BAZ1B,
SYDE1, PPP1R10, NCAPH, MAP2K7, CHMP1A, ADD1, PINX1, EPHA3, CDC42EP1, PIK3R1, AURKB, TMEFF2, HAX1, CEP135, RUBCN, APC, ATG3, RUVBL1, ARID1A, S100A8, BECN1, STX18, CHMP4C, BRK1, MAP1B,
TESK1, FBXO43, EVL, FGF13, WDR1, NEDD9, TMOD4, AURKC, PDCD6IP, DYRK1A, PPM1E, EDN1, EML3, LRP1, WIPI1, MEIOSIN, RND1, CSF1R, MAD2L2, SLX1B, TOM1L2, KANK2, CCNF, PARN, HAUS8,
CNOT6L, PFN1, MAPK1, CIT, WHAMM, CLIC4, RAB29, GBA2, HORMAD1, CKAP2, VIL1, PNKP, SYT9, SNX30, DYNLRB2, RAC1, PPP2CB, CPLX1, ZWINT, BIK, PEAK3, OAZ3, MRE11, DYNC1LI1, MIEF1,
NUPR1, ACTB, IQCJ-SCHIP1, SMG5, RAD21, PPARG, CLASP2, DMRT1, ODAM, NEK2, C11orf65, STMN4, TRPM2, CTTN, HAUS2, CX3CL1, MAPKAPK5, SIRT1, ABCA3, ANAPC2, HAUS6, DRG1, ERCC4, PPM1F, MAD2L1,
TTK, ODF2, NBN, PTGES3, SMC4, CAPZA1, GNL3, PDGFB, BCL7A, PRP4K, CUL3, TOM1L1, SPTBN2, RAB7A, SMARCD2, OCLN, KCTD10, C15orf62, RHOBTB2, PTK2B, SHANK3, OMA1, DPF3, SENP6, OPA1,
VPS35, TGFB3, CARMIL3, CDC20, RBM14, SMAD4, RIPOR2, PHF10, PRKAA2, RAP1GDS1, PAN3, TRIM32, ANAPC7, SMARCA5, CAPZA3, CROCC, CHMP7, TNFSF10, UVRAG, SEPTIN9, GAP43, CAPZA2, ARL2, USP7, HASPIN,
STYXL1, DDX11, S100A10, LIMK1, PPFIA1, RHOT1, NOL3, USP33, MYC, TENT4B, HCK, DNAI3, LRP5, STAM, RAB3GAP1, ARHGEF26, MARCHF5, PRKCD, WASHC2C, IFT88, RPH3AL, GMFB, PKIB, MARCHF7, ANAPC1,
RIMBP2, SPHK1, RICTOR, SHANK1, ENDOG, NCAPD2, HNRNPU, SPC25, AVIL, IK, INF2, EID3, TRIP10, SYT1, ATG5, TGFA, HCLS1, CORO1A, F2RL1, TBC1D25, CEP295, SLF1, DYNLT1, TRIM37, BID,
SYT5, ATR, SFRP1, NME7, MICU1, GPR65, ENTR1, PKMYT1, SCIN, WASH6P, MGARP, FCHSD1, FZD9, CAPN10, CPAP, CALCOCO2, KLHL22, BIRC5, HAUS7, MARK2, CPLX3, FKBP4, KATNIP, PAFAH1B1, CDK5R2,
TCHP, XRCC1, NAF1, PINK1, PRKN, LAPTM4B, ABI3, MAP3K20, RAB3A, TAOK2, SPDL1, DOC2A, MAP3K4, OOEP, HDAC8, GDI2, RTEL1, MAP6D1, ACTG1, MCOLN1, TMEM14A, BST1, ARHGEF10L, KAT5, SYNE2,
BUB1B, GNL3L, WDR45, MAP2K2, PARP1, TACC3, DKC1, ANKRD53, VASP, DCP2, CCNB1, IQSEC2, MISO1, SEC22B, CAPN6, MCIDAS, TCP1, REDIC1, MAD1L1, WASF2, TRIOBP, RNH1, HDAC6, PRKAA1, VPS11,
AURKA, PHLDB2, INPP5K, LRRK2, MMP9, RMI2, MYOC, CNOT6, CGNL1, EP300, SLC4A2, BAX, PHIP, CDK1, MACROH2A1, MAP2K1, TGFBR1, TOM1, TNKS, PDE4DIP, CHEK1, ARL6IP1, NPR2, KAT2A, MYO3A,
RBSN, SLIT2, ARHGEF5, CDH2, LPAR1, ARHGAP40, INO80B, SLAIN1, FLII, CCT5, SMIM22, EPS8, TGFB2, CELSR1, DYNC1H1, ATM, FAM162A, PIK3CA, LNPK, SMC2, C10orf90, ABI2, ZW10, RPS3, DLC1,
ARHGAP18, PDXP, BAG4, HNRNPA1, TPPP, HNRNPC, GIT1, PIN1, FHOD3, CCR7, SNX7, FBXW5, RASA1, SPC24, CYLD, BTC, GSK3B, MYLK3, INO80D, TEX14, PISD, ARHGEF10, DYNLT2B, CHMP1B, PIP4K2C,
TMEM39A, PARL, HUWE1, MAPK15, FER, KATNB1, CFL2, TAOK1, WAS, MID1IP1, BAIAP2L2, PPP3CB, ARF1, ANXA1, TBC1D14, TMOD2, SLX4, P2RX7, PLEKHH2, KANK3, RND3, NGEF, ANXA2P2, BRCA1, TERF1,
KIF20B
